Signature: Breast_Nagai04_46genes_ERpos
Species: Homo sapiens
Database: GeneSigDB
Description: Table I. List of the Transcripts with Significantly Higher Expression in ER+/PR+ Primary Breast Tumors
Tissue: Breast
Study organism: Human
Platform: Custom cDNA Array
Source paper: PMID 15300801, Table11

Genes (42):
ABLIM1, AC139494.2, AKAP1, AL355916.1, ARHGEF12, BPIFB1, CATSPER2, CHPT1, CTIF, CTTN, DDX50, DIDO1, DNAJC12, EXOC7, FMNL2, GSDMB, GTPBP2, HDAC1, HNRNPK, LRRC49, MAPKAPK2, MRPL38, MUC3A, MYOF, N4BP1,
NFX1, PANK3, PARP14, RANGAP1, RGL2, ROBO2, RPL10, RSL24D1, SERINC1, SLC25A16, SLC5A6, SPG7, TCF19, TTN, UFSP2, VPS13C, WDR82
